Gene list: PI-3K cascade:FGFR4
Species: Homo sapiens
Database: Harmonizome dataset Reactome Pathways 2024
Link: https://reactome.org/PathwayBrowser/#/R-HSA-5654720
Set type: pathway
Association: protein-pathway associations from curated pathways
Measurement: association by literature curation

Genes (20):
- FGF18 (fibroblast growth factor 18)
- FGF1 (fibroblast growth factor 1)
- FGF17 (fibroblast growth factor 17)
- PIK3R1 (phosphoinositide-3-kinase regulatory subunit 1)
- FGF20 (fibroblast growth factor 20)
- FGFR4 (fibroblast growth factor receptor 4)
- GRB2 (growth factor receptor bound protein 2)
- PIK3CA (phosphatidylinositol-4,5-bisphosphate 3-kinase catalytic subunit alpha)
- KLB (klotho beta)
- FGF6 (fibroblast growth factor 6)
- FGF9 (fibroblast growth factor 9)
- GAB1 (GRB2 associated binding protein 1)
- FGF2 (fibroblast growth factor 2)
- FGF4 (fibroblast growth factor 4)
- FGF16 (fibroblast growth factor 16)
- FGF8 (fibroblast growth factor 8)
- FGF23 (fibroblast growth factor 23)
- FRS2 (fibroblast growth factor receptor substrate 2)
- FGF19 (fibroblast growth factor 19)
- PTPN11 (protein tyrosine phosphatase non-receptor type 11)
